GO term: adenylate cyclase inhibiting G protein-coupled glutamate receptor activity
Species: Rattus norvegicus
Database: Gene Ontology annotations
Description: Combining with glutamate and transmitting the signal across the membrane by activating the alpha-subunit of an associated heterotrimeric G-protein complex to inhibit downstream adenylate cyclase activity.
Identifier: GO:0001640
Synonyms: adenylyl cyclase inhibiting metabotropic glutamate receptor activity
Parent terms: is a G protein-coupled glutamate receptor activity
Child terms with annotated genes: group II metabotropic glutamate receptor activity (2); group III metabotropic glutamate receptor activity (3)
Aspect: molecular function
Evidence codes: IBA biological aspect of ancestor; IDA direct assay; ISO sequence orthology

Genes annotated directly (6):
- Grm1 (glutamate metabotropic receptor 1): enables, IBA
- Grik3 (glutamate ionotropic receptor kainate type subunit 3): enables, ISO
- Grm4 (glutamate metabotropic receptor 4): enables, IBA
- Grm6 (glutamate metabotropic receptor 6): enables, IDA PMID:8389366; IBA
- Grm5 (glutamate metabotropic receptor 5): enables, IBA
- Grm7 (glutamate metabotropic receptor 7): enables, IDA PMID:11825890

Further genes annotated to more specific terms (3):
Grm8 Grm2 Grm3
